Relations of Homo sapiens SERINC2 in curated interaction databases, through Pathway Commons

SERINC2 interacts with ADGRE5 (BioGRID) [PMID 33961781]; ATP6AP1 (BioGRID) [PMID 33961781]; ATP6AP2 (BioGRID) [PMID 33961781]; ATP6V0A1 (IntAct/BioGRID) [PMID 26186194, 28514442, 33961781]; ATP6V0A2 (IntAct/BioGRID) [PMID 26186194, 28514442, 33961781]; ATP6V0D1 (BioGRID) [PMID 26186194]; ATP6V0D2 (BioGRID) [PMID 33961781]; C4orf3 (BioGRID) [PMID 32296183]; CCDC167 (BioGRID) [PMID 32296183]; CKAP4 (BioGRID) [PMID 33961781]; CNIH4 (BioGRID) [PMID 33961781]; CYRIB (BioGRID) [PMID 33961781]; FLOT2 (BioGRID) [PMID 33961781]; FUT8 (BioGRID) [PMID 33961781]; GHITM (IntAct/BioGRID) [PMID 26186194, 28514442, 33961781]; GOLM1 (BioGRID) [PMID 33961781]; GPR89A (BioGRID) [PMID 26186194]; GPR89B (BioGRID) [PMID 26186194]; GPRC5C (BioGRID) [PMID 33961781]; GPX8 (BioGRID) [PMID 32296183]; HARS2 (BioGRID) [PMID 33961781]; HNRNPH1 (BioGRID) [PMID 26760575]; HS2ST1 (BioGRID) [PMID 33961781]; LAT (BioGRID) [PMID 32296183]; LGALS3 (BioGRID) [PMID 26186194].
SERINC2 interacts with MFF (BioGRID) [PMID 32296183]; MYOF (BioGRID) [PMID 33961781]; NAPA (BioGRID) [PMID 33961781]; NIN (BioGRID) [PMID 33961781]; PAF1 (BioGRID) [PMID 33961781]; PGRMC2 (BioGRID) [PMID 33961781]; PTRH2 (BioGRID) [PMID 33961781]; RAB21 (BioGRID) [PMID 33961781]; RABL3 (BioGRID) [PMID 33961781]; RER1 (BioGRID) [PMID 33961781]; SEC22B (BioGRID) [PMID 32296183]; SEC62 (BioGRID) [PMID 33961781]; SIGMAR1 (BioGRID) [PMID 33961781]; SLC12A7 (BioGRID) [PMID 32296183]; SLC29A2 (BioGRID) [PMID 32296183]; SLC39A9 (BioGRID) [PMID 32296183]; SMAGP (BioGRID) [PMID 32296183]; SOAT1 (BioGRID) [PMID 33961781]; STOM (IntAct/BioGRID) [PMID 26186194, 28514442, 33961781]; TKFC (BioGRID) [PMID 33961781]; TMBIM6 (IntAct/BioGRID) [PMID 26186194, 28514442, 33961781]; TMEM14A (BioGRID) [PMID 32296183]; TMEM167B (BioGRID) [PMID 32296183]; TMEM239 (BioGRID) [PMID 32296183]; TMEM42 (BioGRID) [PMID 32296183].
SERINC2 interacts with TMEM54 (BioGRID) [PMID 32296183]; TMEM86B (BioGRID) [PMID 32296183]; VAMP3 (BioGRID) [PMID 33961781]; VKORC1L1 (BioGRID) [PMID 33961781].